JUN (Jun proto-oncogene, AP-1 transcription factor subunit) (part 11 of 11)
Homo sapiens, GTRD 20.06

Method: at least one ChIP-seq meta-cluster of the factor in the promoter, -1000 to +100 bp from the transcription start site

Bound genes, continued:
ENSG00000188185, BICRA-AS2, EGILA, MIRLET7IHG, SUPT5H, SNORD14C, CEP55, SNORD114-5, PSD3, BBS12, COPS4, ENSG00000278217, CDX4, WDR37, KLLN, ENSG00000229582, ZNF680, ENSG00000221990, TMUB1, EEPD1, ENSG00000279275, MT-ND5, ADRM1, POU2F1, GSTM4,
MXD3, FAM87A, AC069213.1, ZNF362, ZNF691, AL136295.7, CDH13-AS2, SPA17, AC025423.1, ACTN3, SIGLECL1, NCOA2, CBLC, LINC02331, ZNF260, ENSG00000253887, RNU2-17P, LOC105371712, LRRN1, ANO8, PITPNB, GFRA2, ADPRS, H4C4, NRN1L,
OVOL1-AS1, EHBP1L1, ENSG00000181227, CDS2, ZNF823, NOMO1, MYEF2, SHISA2, ENSG00000214904, LOC105369167, LYRM9, ENSG00000279752, AC068790.2, USP2-AS1, ENSG00000234663, ENSG00000253991, PIGH, ZCCHC12, MROH7, RPLP0P10, ENSG00000234569, IL7, IGFL2, C6orf163, TMEM95,
SLC19A1, VPS13B-DT, LHB, PARVG, RANGRF, ENSG00000235121, RPL7AP44, ENSG00000268870, ENSG00000272677, TRNT1, SEC11C, ENSG00000274864, LARGE2, ANXA5, INHA, LOC124901355, ENSG00000224497, RTTN, DNAH10, LZTS3, TRPC6P1, ANKRD6, FBXO6, TEK, AC017083.2,
ARHGDIB, DSP-AS1, ENSG00000249085, PLAAT4, ENSG00000204528, LOC100128052, BOP1, BZW1, TREML4, ATP2B1, SAFB2, PTENP1-AS, LINC02863, AC111182.1, HNRNPH2, MRPS14, AC135507.1, IDH1-AS1, SLC3A2, ENSG00000268400, SLC44A1, RUMY2, SEMA3A, PAPOLG, GTF2H1,
MECOM-AS1, LOC105375977, LOC158434, MCOLN1, FCHO2, HTD2, AC063943.1, ZNF623, AMN1-AS1, ENSG00000272714, FER1L6-AS1, ELOBP1, ENSG00000270499, ENSG00000283635, MIR548Q, AC092944.1, ADAM33, TRD-AS1, NCKAP5-AS2, RAB3GAP1, IMPDH2, APOH, ATP1A4, CD109, ENSG00000261759,
PAFAH1B2P2, MIR6728, ZAP70, ENSG00000249312, HNRNPLL, ENSG00000267360, AC034223.2, DENND6A-DT, METTL6, AC018607.1, SPECC1L-ADORA2A, RHAG, LINC01750, CAP1, PAPOLB, VN1R108P, MMP10, DCTN1-AS1, HSP90B1, ENSG00000275589, TFR2, AC242426.3, GFI1B, COX6A2, TMEM52B,
PLD6, AC245884.8, FAR2, LIPC-AS1, U91324.1, MTCH1, KCNS3, ENSG00000203321, LOC101927588, ENSG00000271616, GBP6, TMEM275, LOC105375070, SNORD72, ENSG00000281676, PHACTR2, PRPF39-DT, DPM1, HAGHL, LINC02671, ENSG00000264289, AC124067.2, MRPS27, LOC101927575, MFAP1,
RCOR1, RN7SL472P, ENSG00000225642, RNU1-34P, ENSG00000266296, TMEM161A, KIAA0513, AC013472.2, AF129408.1, ENSG00000214853, BMPR1B, SMO, ZNF491, AC027243.1, SIPA1, FRS2, ZNF776, LINC01228, RNU6-293P, OPTN, KRTAP9-10P, TOE1, AC017083.1, AL158152.2, ZC3H8,
AC084809.1, SELL, AC008494.3, AC012508.1, GRM3, MIR181A2HG, ENSG00000279086, TM4SF1, ENSG00000236156, MIR6069, AC005921.2, GREB1, UMODL1, TGILR, ADGRL3, AC007218.1, OR8D1, MACC1, ENSG00000253111, AC002470.1, ENSG00000231799, ENSG00000270591, PDE1A, CRYZ, AC087289.4,
IGHVII-30-1, EAF1, LOC100420981, PSORS1C1, ENSG00000225741, GPRIN1, AC015726.2, ENSG00000279450, AL031666.3, ENSG00000260057, AP001363.2, AL392089.1, AC121757.1, AC068790.5, LRRC8B, UBXN4, YY1AP1, AL358613.2, S1PR1, LOC101929538, SLC8B1, SAXO3, ERVK3-1, AC091979.2, AC243960.3,
LOC105370777, ENSG00000225098, WASHC4, ENSG00000279935, DIAPH1, NBPF12, SIM1, NPFFR2, MAF1, RPL13, ENSG00000231018, PDHA1, MIRLET7A1HG, ADGRG6, AP001972.1, ENSG00000267611, HGD, RNASEH2A, MYL12-AS1, FP565171.1, SLC27A3, TMEM192, SPATA31G1, FAM170B-AS1, HLA-L,
AC090826.2, TLCD4-RWDD3, CALHM6, RPL36A, MVD, HARS2, PRUNE1, ENSG00000215179, ZNF134, SMCR2, ENSG00000233010, AC027335.1, SPRYD7, PLXNB3, SNORD41, AC006159.2, ENSG00000270330, IGF2R, DROSHA, RNU6-653P, KLHL41, ETV3, AL445248.1, ENSG00000263237, CHST14,
ENSG00000254262, S100A11, POPDC1-AS1, MRPL3, PRKN, PTHLH, FHIP2B, AC108482.1, SURF2, PTER, AL592078.1, SOWAHD, AP002807.1, ESR1, USP38-DT, OSBP2, CANX, LRP1-AS, AHNAK2, RPS23P2, LHX3, CASR, EPHX2, KC6, FOXQ1,
DENND6B, LRRC2-AS1, CC2D1B, PLAUR, ZGPAT, ENSG00000227482, ALG1, AC021016.3, SARS1, ENSG00000261604, PSMC1, DCPS, DGKB, ENSG00000267140, MAPRE2, AC108751.4, CRYBA1, RBM41, ENSG00000263307, MIR125A, TM6SF2, RNU7-65P, NECTIN2P1, MOGAT1, RASSF1-AS1,
CKLF-CMTM1, CCDC83, HSBP1, NKAIN4, HIRA, ENSG00000235491, SERGEF, TTC39B, NELFE, CFAP97, AC005753.1, AC068189.1, ENSG00000280139, PUS7L, ZNF669, PPP2R3B, CEACAM1, AC010319.5, LOC124906348, GLB1, UMOD, SGSM2, SNORD55, AGPAT2, ENSG00000254687,
BLOC1S3, NUDT4, LINC00632, ENSG00000279401, LYVE1, WIPI2, CLPX, SNORD3D, C14orf180, ENSG00000283265, LMBR1, DMC1, LINC01562, ENSG00000280396, ZNF565, CXCL6, AP001062.3, CHIT1, AC079447.1, GZMK, PIDD1, MIR6799, CTBP1-DT, AC009686.1, SURF4,
IFFO2, DCK, ENSG00000279708, CD82, GRAMD2B, AC090286.1, OXA1L-DT, AP001381.1, ENSG00000267165, NXPE3, COA7, IL3, MRPL33, SLC47A2, ATP5PDP1, ENO4, LIPJ, MYSM1, LOC124904686, EIF2AK2, JADE1, ZNF22-AS1, SNF8, PRRG1, RHBDD2,
ENSG00000259461, ENSG00000177337, AL133342.1, KCND1, SH3BP2, SNRPE, RAE1, AC099314.1, HSCB, AC116913.1, VPS72, MAT2A, SFPQ, HOATZ, LY6L, RN7SL346P, MIR7843, ENSG00000229785, NR4A1, ENSG00000279207, SYNE4, AC009041.4, ATP1B2, ENSG00000263958, BNIP3P11,
ENSG00000274150, ZNF845, CCDC24, LINC03009, FTH1, NCOA6, RNF20, SPAG7, USP3, ZNG1E, AL357127.1, LOC100129844, STRADB, AC007993.2, RFC2, TMEM147, TADA1, SLC25A18, ENSG00000226520, PLD5, ADAMTS12, ENSG00000270562, ENSG00000240708, AMPD1, NANS,
SNX16, ENSG00000245904, ENSG00000254314, ENSG00000247844, TFIP11-DT, CCND3P2, HAUS6, FTO, OTUD5, AC090912.1, NPM3, PSMD12, LRRC37A5P, ENSG00000242242, ENSG00000214145, JTB, MAP2K5-DT, PRRG4, SNX14, PKIB, MAP3K21, TGFA, AL359706.1, ZNHIT2, AL021707.4,
AC007879.2, SLC26A9, USP10, ACOT13, EPB42, FLII, SELENOO, ABCC9, LOC124904542, TEX26-AS2, ECI1, AC021134.1, MAGED2, AC079949.1, GNB4, TRGJ1, SLCO5A1-AS1, UBE2G2, TST, AC022784.2, SBDS, CHCHD10, LOC101929130, ENSG00000223508, ITGA7,
MIR153-2, LINC01121, ENSG00000244153, ENSG00000259347, ENSG00000258897, LOC105374042, NRG3, AC093627.3, ZNF670, ZBTB11, ENSG00000270889, LINC01535, WWC2-AS1, ENSG00000278963, BCRP2, LINC01762, ENSG00000261485, MYO6, AC009654.1, ENSG00000261553, ENSG00000267280, ITGAM, RNU6-796P, MIR6798, ABCG2,
IRAK1BP1, ENSG00000253480, LINC02761, AC074344.2, AL392086.1, NOP53, ADGRL2, CENPU, FASTK, ENSG00000216523, APPBP2, TMEM11, MCEE, ENSG00000225632, ENSG00000278995, SNORA17B, ACP7, GBA1LP, LINC01350, IRF2, ERC2, TENT4B, LOC112268270, LINC01592, ZNF331,
ENSG00000250424, RNU4-41P, FGF9, ASAP2, TBC1D23, DKKL1, NNT, AL133355.1, ZMYM4, ENSG00000279696, ENSG00000257135, CCN1, TAOK3, ENSG00000111850, AC006435.1, ENSG00000251405, ADH6, TNFSF10, BUB1B, ACTR5, ENSG00000230955, ENSG00000242849, ECM1, JKAMP, APCDD1,
SLC2A13, AL807752.5, HACD2, RNU4-15P, KHDC1L, NUCLEOLIN, LINC01203, ENSG00000275315, KCNK1, FFAR3, ENSG00000278324, THAP5, ACBD4, LINC01402, ENSG00000215158, KLHL17, LINC02174, NDUFA12, LINC00200, RIC1, APOC3, IGKV6D-41, GPR141, ENSG00000269403, TERB1,
CC2D1A, LINC01398, PSMF1, YWHAG, COL27A1, AC092155.1, POU2F3-AS1, ENSG00000259700, LOC101927468, ENSG00000274430, PRSS23, CLU, AC113331.1, DCDC2, AL136141.1, TMLHE, RN7SL585P, ENSG00000267852, ENSG00000227330, LOC124904974, LDHA, AC096677.2, ZCCHC14, AC107072.1, SLC26A2,
SH3PXD2A, ENSG00000280744, ENSG00000274310, ENSG00000255790, ENSG00000265798, NCMAP, LINC02481, AC132872.2, UBE2Q1-AS1, EFEMP2, CSTF3, MRPL49, RPUSD4, SCARNA11, LOC107984851, MIB2, RNU6-1282P, UGGT1, BROX, ACP4, ENSG00000236437, ZNF843, ZNF799, DDX11, ENSG00000244086,
PLGRKT, NEMP1, CIRBP-AS1, ENSG00000146521, SPEN, SEL1L, FASN, ENSG00000280419, ALPI, ENSG00000265257, USP3-AS1, ACKR2, MIR324, UBE2E3, LRRC3-DT, ENSG00000232915, AL356019.1, GPR35, PLOD2, EIF2AK1, MBOAT1, RAP1GDS1, ENSG00000237970, CDK5RAP2, RNU7-113P,
SEC23B, ENSG00000261496, ENSG00000223473, POLRMT, ANKRD24, AF124730.1, RNU6-1322P, PRCP, CEBPZ, TBC1D26, FOXN2, ENSG00000279747, TBC1D2B, RAB31, BRD9, ZFAND4, SGPP1, AC010395.1, E2F5, RNF24, LOC100130801, RN7SL473P, ZNF414, RFC1, OARD1,
RNU6-243P, UGT1A5, WNT6, RNU6-409P, TNFRSF1B, PFDN4P1, EIPR1, AC092119.3, EXOSC6, HOXD11, HLA-F-AS1, ENSG00000256030, ENSG00000281772, ENSG00000219375, OTOS, ENSG00000262067, DBNL, TRIM16L, ZC3HAV1L, SLC27A2, RN7SL244P, RNU7-27P, CCT3P1, CCDC146-AS1, RNA5SP89,
ENSG00000278998, RPF1, MIR3973, PTPRCAP, ENSG00000267314, GSTA4, SGCE, TUBB1, MIR3145, ALX4, ENSG00000270798, TPT1P3, ZNF23, AC091062.1, C1orf56, SPAG6, LOC101927413, WNT5A, PIP5K1B, TRBV6-7, PHLDB1, BTNL9, NRTN, ENSG00000228917, AKT1S1,
KIF6, AC087521.1, ARHGAP30, ENSG00000272896, SNAI1, WDR33, RNVU1-22, ENSG00000225264, SPATA6, CDC14B, SGMS1, LAMA5-AS1, ACTN1-DT, AK3, ENSG00000279757, RPS6KA4, ENSG00000258552, ACADSB, AL590705.1, PLIN3, H3P3, EXD2, FDXACB1, AC083801.2, RBPMS2,
RFXAP, AP001189.3, ENSG00000275198, FBXO2, IRF2BP2, UBE2M, TELO2, ENSG00000263585, PYGO1, ARHGEF2, XTBD1, MIR6512, LOC105370941, TM4SF18-AS1, GEMIN2, ENSG00000250508, LINC02898, ABCB8, INO80E, NRXN3, SNORD8, SNORD89, EFHC1, RIGI, SLC60A2P1,
AC012317.1, NOC2L, GLYCTK, UPF2, KRT35, INTS1, KAT8, MIR3912, RAB24, MBIP, COMMD4, CLPSL1, PYGB, ENSG00000249599, ENSG00000238168, CGREF1, ISY1, DGUOK-AS1, CCDC43, DDX59, ENSG00000232734, CIRSR, NACAD, TATDN2, DPYD-AS2,
LINC01433, ENSG00000271397, MIR6080, MFSD6, PRDM10, SNORD46, SNORD65C, BMP8B, OASL, SLC16A14, ENSG00000228144, RELCH, IK, HMSD, NDUFA9, MED13L, AC051619.6, ZNF28, ENSG00000245750, ENSG00000239500, LOC105371240, CCDC106, U47924.1, ZWINT, SMARCAL1,
SQLE-DT, ENSG00000239719, SPON2, DPF3, WNT9B, ZBTB34, LRP6, RPL6P21, S1PR4, H3P9, HOXA11-AS, CCR1, CDH1, TEX14BP, TTC12, HEBP2, SIRT7, CHAT, HCCS-DT, ENSG00000219314, C16orf89, BACE1, ENSG00000269032, AC055716.3, C6orf47,
AC005154.3, AL445222.1, AC093512.1, UBE2J1, GMPPB, ASPNAT, RASSF5, EYA3, LINC01470, LOC100533667, ELN, NKD1, ENSG00000270419, LOC100130612, ENSG00000280440, CASTOR1, ENSG00000227028, ENSG00000261045, SEPTIN4, MIR4711, GALNT7, SDCBP, SPATA33, ESM1, RNF112,
C6orf141, RNA5SP237, IGSF23, ENSG00000229694, AP006295.1, ENSG00000259060, ENSG00000231084, SCG5, ENSG00000267396, DDN-AS1, SKIC8, MT-ND4, TM4SF4, CCM2L, ENSG00000229140, FBN1-DT, LMO2, ACTMAP, GADD45B, RNU6-316P, FAM20A, CMBL, ENSG00000264860, CYP17A1, NUTM1,
TDP1, TRAF3IP3, CERS5, NDUFB5, ACOT1, H2AZ1, MYADML2, Z95114.4, AJ003147.2, SZT2, ZDHHC4, CCZ1, LOC100506405, PDSS2, ELOVL2-AS1, LOC124903931, NBEA, B4GALNT4, PIK3R5-DT, ITPRIP, AL583722.2, BCAM, GARIN2, RNU1-8P, LINC01392,
FEZF1, AC005828.3, WSB2, SNORD33, EMSY, ENSG00000225446, ENSG00000181222, OSGEPL1-AS1, TMEM167A, CDC42BPG, SFMBT2, CHSY1, RNVU1-23, ABITRAM, ARIH1, ENSG00000249129, TRPC6P9, BTBD9, AL645939.4, TMED7-TICAM2, LOC124900637, FAM135A-AS1, LGALS12, STARD8, SNAI3,
SAC3D1, ENSG00000250603, CDC26, ZNF439, ETV2, GALNT2, TJP3, AC100847.1, GMFG, SMIM1, ENSG00000259066, PSAT1, MAGI1, TRIM34, MYNN, ENSG00000271119, FLJ20712, CRACD, ENSG00000230807, TM9SF3, RNU5D-1, ELAPOR1, ENSG00000257896, BCAR3, ENSG00000224358,
ENSG00000274330, IQCE, KDELR3, SNIP1, MAP2K2, TNKS2-DT, MACROD2-IT1, KRT4, GDF7, ZNF605, NUDT16L2P, CNNM2, PYY2, SLC60A2-DT, LINC01285, ENSG00000231655, NF1, ENSG00000233626, TXN2, ENSG00000259164, ENSG00000213076, KLF2, SNORA64, ENSG00000233818, LINC01728,
PBLD, RET, DNAJB5-DT, LOC101927657, ADARB1, AMOTL2, B4GALT1-AS1, MTMR3, ENSG00000274259, MICAL2, LNCMB1, PRKCE, BCL2A1, TMEM18, AC096992.2, TFG, ADAD2, AL049775.2, RNU4-49P, AC008808.1, AC004528.2, ZNF287, NOP14, ENSG00000233387, RNU6-497P,
ENSG00000280554, AP001972.4, ENSG00000264431, DRC11L, NHERF1, TFCP2, AC027243.2, LINC01629, ENSG00000214161, AC007834.1, UQCRH, MCUB, FZD2, ENSG00000233825, GDAP2, EIF2AK3, ENSG00000218596, ENSG00000197744, BRMS1, ENSG00000241661, LOC124906380, AFAP1, AC002384.1, PRKRA, ENSG00000251675,
CTCFL, ENSG00000255400, OXSR1, ENSG00000235501, AC009955.2, ENSG00000226330, OR8X1P, PDIK1L, C14orf132, PCDHA13, RPL26P30, AC092162.2, ENSG00000269516, GAPDHP54, AL021707.3, MIR34C, PSMA2P3, ENSG00000236248, SLC22A31, AMPD2, NUP210L, KIF18A, DDX60, ENSG00000226803, AL592114.3,
CKLF, PLAAT3, ACAD10, COX6B2, RN7SKP190, SCARNA16, RNF41, MSGN1, PSMD13, CCL3L3, APCDD1L-DT, CD164, HPD, RNU6-925P, BEST2, ASXL3, H2BC9, LINC01549, TRAPPC2, LOC101928417, ENSG00000248050, MIR5194, RN7SL738P, CCNK, RPS19,
TEDC2, AC025257.1, PCDHAC2, KIF20A, AC008522.1, CD6, MAGI2-AS3, RNU7-169P, ENSG00000229751, MYL6B-AS1, ENSG00000249307, RRP7BP, PRKAB1-AS1, ENSG00000182109, USP2, MTSS1, PIP5KL1, SLFN5, STAP1, BSDC1, AC103952.1, MIR4749, LINC01884, KCNQ5, ENSG00000259685,
SNORD18C, AC011586.1, PIK3C2B, DPY19L3, ENSG00000237380, ENSG00000279059, LOC124904478, TIE1, PTPN22, ENSG00000280167, PPARGC1B, EPN1, PPIAP68, MIR1283-1, TMEM39A, UGT2B11, RN7SL752P, UQCRBP2, AP000347.2, ZNF793, RESP18, ENSG00000225302, AP001107.5, ENSG00000231856, LINC00261,
EPS8L3, AHNAK, SNORD42A, SLC9A9, PIP4K2C, ECD, ENSG00000279698, RNF187, MBD3, AL445490.1, AGR3, ENSG00000267452, ACVR2B, TEX15, AL451069.2, COIL, SEC24C, ENSG00000180610, COL18A1-AS2, PFKFB3, MARCHF6, SPMAP1, LYL1, MAFF, ENSG00000259161,
ETFBKMT, HNRNPK, ENSG00000271711, RBM39, PCDHGC3, ENSG00000228782, SNORD114-15, RNU6-1177P, NPY1R, BST2, TAF1D, AIG1, LY96, MACROH2A2, RPH3AL-AS1, LEMD1, LINC01776, NFE2L1-DT, TLN1, MIR31HG, H3P33, MIR7160, STARD6, CHCHD2P11, LOC124902888,
TIPE2, STRN, ENSG00000244265, ENSG00000283156, ENSG00000253445, MBTD1, HIP1R, EPS8L1, GRIFIN, LSG1, SPRY2, ZNF235, IL12RB2, ILK, RNA5SP440, HMGA1, RASGRP2, XYLB, FBXL3, TFAM, STIM1, ENSG00000213150, CD300A, AL022328.3, SLTM,
CKAP2, AL513324.1, SLC1A7, ELOA3D, SNRNP40, FZD3, ENSG00000237747, XRCC2, SP7, ENSG00000255666, MRPS22, HPS4, LINC02024, PCOLCE, CCN2, HS6ST2, ENSG00000120341, SMIM47, SRSF1, RALGPS2, SNORD114-23, HSPA12A, LOC124909376, MIR302CHG, ENSG00000235354,
LPAR6, RC3H1, AL359710.1, LINC00886, ENSG00000270255, ZFYVE1, PCDHGB3, ENSG00000283147, LOC105370103, ATXN10, TREH, ENSG00000269721, INO80D, SUDS3, NKAIN2, MIF, CCDC6, ENSG00000249334, AL135818.1, HECA, SNORD42B, NLGN2, AL596223.2, ENSG00000257681, FBXL6,
STX4, AANAT, LOC101927687, AC009522.1, GGCTP1, LINC01074, MBNL1-AS1, ASB14, STAT4-AS1, PRKDC, AC090679.2, ENSG00000259370, C4orf51, CTBP2, MIR1229, LRATD1, ENSG00000226193, RNU4-39P, ENSG00000229836, LMBR1L, GINM1, NSMCE1, ADGB-DT, ANKRD26, LRRC8C,
ENSG00000268149, ENSG00000258967, WDR76, CLCN3, UTP25, ACE2, ENSG00000279029, RNU4-37P, SCN4A, AC009570.1, NIT2, ASB16, TCEA2, ENSG00000229947, POLR2F, FLACC1, MIR4289, CYP2B6, LINC00941, TRAF1, SNORD114-31, LINC02015, AL135787.1, DUSP21, LINC01877,
PTTG1IP, AC119800.1, AL606760.2, LCEP1, WNT9A, TSSK3, ENSG00000235151, RGL3, NKX6-2, SIRPD, AL513211.1, CRTAM, PPIAP63, CRPPA, GCNT2P1, SLC1A1, NECAP1, ENSG00000268723, NGFR, ENSG00000271361, WBP11, OGFOD2, TLE5, POLR3F, ENSG00000234705,
PPAN, AC064807.3, ENSG00000253102, LINC00561, RHEX, ATP5MC2, ENSG00000257179, ENSG00000250929, ENSG00000253181, NPPA, AP000356.1, LARP1B, RNVU1-7, AC105450.1, ENSG00000272556, RNU6-1164P, ENSG00000267475, PRADX, TRIM9, AF186192.3, ZRANB2, HLA-J, LINC02172, MIR219A1, PCNX4,
ENSG00000237217, ENSG00000255471, RNU7-81P, RNU6-865P, LINC02980, AC131934.1, POLR2M, ENSG00000225336, ENSG00000258531, ENSG00000271495, RNGTT, EIF4E2, LINC02387, EIF2B2, LRRC75A, ANP32A, NEK9, C12orf56, PCBP1, GOLPH3L, ADAMTSL5, RPLP0, FNDC4, MCM3AP-AS1, POMGNT2,
ENSG00000280221, RN7SL394P, KYAT3, RPL7P29, AL162386.2, LRRC43, MIR7974, RNU6-440P, LIN37, TRMT44, CNIH2, NOTCH2, ENSG00000279665, IL6ST-DT, VMO1, LINC02582, ENSG00000233313, IDH3A, BLMH, AKAP8, PLPP5, TTC9C, AGPS, ZNF416, CD151,
LINC00856, NARS2-AS1, ART5, ENSG00000272407, DOK1, TNK2, CD74, LINC01485, ENSG00000233405, PCSK5, ENSG00000259474, LINC02626, FBXO24, LINC00896, PRDM16, LOC124906377, PGA3, NTF3, MCUR1, AC013468.1, MPHOSPH8, ENSG00000223478, AC013724.1, AC145285.3, TPRN,
AL360219.1, AL441943.2, PIWIL4, APOD, ARRDC3, ELAVL1, SNORD96A, ADCY7, TNFSF13B, AC012456.1, DRC5, WDR18, TRIM35, ARMCX5-GPRASP2, SV2B, TAOK1, IL36A, IFNAR1, SRRM5, TEX26-AS1, FHAD1, AC100835.1, ESRP2, NUP153, TRBV13,
RANBP17, ENSG00000227262, UBOX5, AC010205.1, DMRTA2, LINC01690, RNU6-1276P, ZBTB16, CLDN6, ENSG00000273259, AC022535.1, SAMD5, SNORD114-21, TP73, NOL4L, NSUN5, PTPN3, AL357078.1, RN7SL429P, SOCS2-AS1, SEMA3B, HOXA1, ENSG00000267471, MNMIP1, PGR,
LINC02154, ENSG00000227436, NOL8, DKK2, ENSG00000228956, ENSG00000280194, BRINP3, SNHG31, AC025521.1, ZC2HC1A, RNA5SP234, EEF1A1P3, ZDHHC18, RNU1-70P, MC5R, ENSG00000231612, KY, SCYL3, GSK3A, MKNK2, HADHA, LINC02475, ENSG00000243022, MIR3167, ENSG00000253512,
MT-TQ, SLX4IP, PACSIN3, BRME1, PER3, TAF9, ZNF8-ERVK3-1, MAGOH, AC125611.3, LINC00410, LINC01140, CTSE, BHLHE40-AS1, ENSG00000253865, ENSG00000267559, KCNRG, RASD2, LRRC7, HHEX, ENSG00000264630, ENSG00000242358, PXYLP1, ENSG00000279229, DUSP22, LKAAEAR1,
ENSG00000236807, ENSG00000226014, TMEM74, AL158817.1, COQ6, PDCL3, PPT2, KCNG4, GTSE1-DT, RARRES1, SMG1P1, RNU7-137P, BCRP8, CSMD1, ZNF382, AC073610.2, TIMM10B, C10orf95-AS1, AC098614.1, HCG25, ELAC2, H2BC8, PDXDC2P-NPIPB14P, CIAO2A, AL590644.1,
ENSG00000263934, DCC, RRS1-DT, ENSG00000225053, AKAP1-DT, ENSG00000250862, ATP5MK, KRT8P7, RNA5SP347, RAD52, NUDT2, LAMP1, AL596094.1, SRM, SS18, AL357874.2, SYNPO2, SMTN, ISOC1, ENSG00000255530, EVC2, C19orf73, TNK1, ENSG00000260101, TOR3A,
ZHX1, RNASEK, GRK2, ENSG00000226386, ZNF121, ATRNL1, RAG2, ZC3H12A, ENSG00000283590, SAR1B, NADK2, ENSG00000260475, RP9, H2AC7, LRRC56, PTP4A1, UBE2D2, PAK1, NME1, RPL32P30, DPH5-DT, STX18, ENSG00000280177, GARNL3, SOX13,
AL691403.2, DDX23, ZDHHC17, RNA5SP304, ARHGEF40, RNVU1-34, LY6G5C, ZFAND5, ENSG00000244541, PDK2, KCTD7, ASPN, H4C16, DMKN, AL358972.1, ENSG00000250600, GAS2L1, AC006299.1, CXCL5, AC124067.4, SYCP2, ANKRD49, AP000879.2, H2BC26, AC084125.1,
SNAPC4, IPMK, BICDL1, CD300E, AIMP2, LDHB, PNLDC1, BBS5, DDX49, ACNATP, MIR670HG, ENSG00000263082, PRKCQ, ENSG00000279539, DNAJC9, TEN1, ENSG00000255050, ANKRD54, BTBD7, RNA5SP390, H2AC8, PTGR1, MT-TN, PFN2, TRAJ26,
RAB3GAP2, ENSG00000262681, ENSG00000270243, KATNBL1, PRELID3BP5, ENSG00000283245, ENSG00000267797, NUDT1, DOCK2, UBIAD1, DGCR10, ASB16-AS1, ENSG00000282988, ENSG00000259970, TENT4A, ENSG00000272617, HAX1, RTN1, ZNF705A, PDGFRA, RN7SL663P, MDH1B, KLC3, ENSG00000261071, KRTAP4-7,
TMA16, MADD, CORO2A, KLF15, CREBBP, AC006017.1, AC013356.3, UQCRC2, PPP6R1, NTAN1P2, LOC107985792, MAP6, TMEM263, AHI1-DT, AL354919.1, ENSG00000246263, CERS6, PIK3CA-DT, USF1P1, PCNAP4, ENSG00000258886, FER, OTUD7A, TTC3, ENSG00000236717,
ZNF704, PRPF38B, MAPK11, MIR3138, CPEB2-DT, MYCN, CENPT, RNA5SP201, SOCS3, CDC25A, CES5A, AC025178.1, ENSG00000279407, FMNL1, RGL4, AC244517.9, LINC02150, PCK1, COX6B1P7, AC098934.4, ALDH2, ENSG00000238008, PRMT2IP, LOC124900346, ETV4,
AASDHPPT, PDIA3, ENSG00000236325, WDR53, DBP, MRM1, HTR5A, MTND1P22, RPL10A, CRYZL2P-SEC16B, MIR580, ATP13A5, IYD, MRTFA, PHYHD1, ENSG00000229119, MAFA, MAPK6-DT, ARHGAP29-AS1, RNF43, MSANTD3, CD72, RPS11, CCDC92B, COX4I1,
LINC00680, LMO1, ENSG00000280198, PHLDA1-AS1, RNU6-531P, IMPA2, ENSG00000228839, TUBGCP3, KPNB1-DT, ENSG00000279487, AC106872.9, ZNF595, GSR, NDUFB10, ENSG00000212978, ENSG00000258956, LINC02418, ZRANB3, POR, ENSG00000277828, LAMC2, TENM2, ENSG00000279227, ZNF493, DNAJC30,
LOC100420020, TRIP4, SLC4A5, AC008147.1, ZNF429, ENSG00000264189, USP4, YPEL5P4, RHBDF2, MIR6508, EVPLL, CHD1, AC007405.3, ZBTB24, CTNNA2, SKOR2, ENSG00000251296, CNTFR, TMEM116, ELF3, RNU6-406P, NUPR1, LINC01011, RN7SL555P, ENSG00000250174,
SLF1, TMEM243, RGR, CYTOR, ENSG00000251431, TMEM250, CCDC124, TTI1, FHIP1A-DT, RNU6-506P, DNAAF1, AC103591.3, ALKBH3, MRNIP-DT, ENSG00000254572, ENSG00000278083, AC015853.2, CANT1, TMEM260, SUB1, AC091932.1, LOC124900291, ERCC1, MLX, SBF2-AS1,
PLEKHH1, CFAP418-AS1, FCRLA, NDUFV3, LINC02285, FRG1JP, TMEM17, LOC105369558, SNORD15A, ASTN2, AC010776.3, MARCHF9, SNORA21B, LIPC, VKORC1, AC084871.1, LOC124904117, DEXI, TMEM183A, ENSG00000279484, AC004817.3, SLC11A2, RNU6-954P, ENSG00000272476, C1QTNF2,
CFAP92, SLC10A5, SVIL-AS1, RPL32P37, PIP4P2, FAM171A2, GUCA2A, MAPKAPK2, TGFBRAP1, LINC00682, BOLL, DBN1, RCAN2-DT, VCPKMT, AC022182.1, MIR132, TMEM167B-DT, FLI1, C1orf50-AS1, GFOD1, NSUN5P1, AEN, HBS1L, OTC, AL450345.1,
ANAPC4, RNU6-485P, TWSG1, AC068389.2, PHKG1, NDUFAF6, MANSC4, THAP9-AS1, AL020996.1, AIPL1, GFY, ENSG00000253133, RABL3, CMC4, MAB21L2, LINC01502, Z83818.2, ADGRG7, FH, RIOK3, RNA5SP385, ENSG00000282502, RNF217, PTPRM, GSDME,
KBTBD11-OT1, MED6, MIR3928, Z98941.1, CCR3, ENSG00000273269, CHMP4A, MFAP5, RCAN1, ENSG00000253882, LTB4R2, NOAZFP, RN7SL223P, MIR3153, NUDT13, AC138028.4, LACTBL1, ULBP2, PGRMC1, AC026803.2, NPTXR, MARS1, ENSG00000230710, C10orf62, LOC389602,
KCNIP1-AS1, GLRA1, ENSG00000261606, FAM161B, GARRE1, ENSG00000260007, PAK4, NDUFAF4, AL135905.1, NCOA3, ZFP62, RPL28, EZH1, ENSG00000259132, HTRA3, PSMD14, AC009063.3, LOC100652758, ENSG00000239881, CLMB, SVOP, MIR3663, RETREG2, KIF14, ENSG00000240375,
TRMT112, RGP1, CUL7, MMRN2, LOC102724023, GAL3ST4, GIPC2, APOA2, ICA1L, MIR4789, ENSG00000259409, POLR3C, PLPPR5, PRKAA1, ENSG00000227248, GLIPR1L2, CSDC2, PANO1, CKS1B, ADGRB2, SHISA9, NUDT5, KDM4C, ENSG00000180015, CCNT1,
TMEM135, SLC26A6, ENSG00000257065, PPP1R21, B3GALNT2, EFEMP1, FRMD4A, IFT74-AS1, MAP2K7, ADGRV1, ENSG00000283663, NPAS4, APEH, LILRA5, ENSG00000228293, FAM184B, CASK, GCNT3, OR10AE3P, ENSG00000280323, TRGV7, MID1IP1, ME3, ENSG00000241907, ENSG00000260806,
RN7SL181P, MYO7B, ZNF551, POLQ, LINC02192, CCDC88C, LINC01215, LINC01638, POLR2F-AS1, LINC03235, ENSG00000279322, HDAC4-AS1, ZNF585A, LINC00659, TRIM7, AC069366.2, FNTA, ENSG00000176912, ENSG00000237453, PIK3C2G, BRCA1, HRK, ENSG00000259416, UGT2B4, DENND3,
GRPEL2, KRT5, MIR924HG, RABGEF1P1, AMD1, RAD51D, ATPAF2, FABP6, DEPDC1, MIR6782, NUCKS1P1, BEST4, ITPRID1, NPM1, AL592164.1, AC010761.3, LOC389199, GDPD4, GPSM3, ENSG00000279824, ZWILCH, VIPR1, UBE2O, MINDY2-DT, MUL1,
RNU6-1098P, KIAA1328, ZFYVE26, LINC03052, LINC00343, SMARCB1, RNA5SP95, ENSG00000280187, ENSG00000253227, DLGAP1, BX255925.1, PEX12, ENSG00000267609, AL162591.2, ENSG00000279281, TMX3, RN7SL202P, ENSG00000279877, DOCK7-DT, ATOX1, SLC16A4, CD80, ANKHD1, HNRNPL, MCM7,
TMEM184B-AS1, RNU6-1291P, RIMS3, SATB2, MED30, LOC124900226, LHFPL2, PARM1, H3P1, AC010729.2, BRI3, ENSG00000279044, SPEN-AS1, DDX42, LOC100533631, SNORA20B, NAA16, AC004771.3, RABIF, ENSG00000280362, TMEM105, PIGS, AC063944.3, LOC105373496, LRRC52,
UQCC4, AL031595.2, ZNF106, ING1, DMPK, KRTAP4-8, LINC01524, PDS5B, AC078842.1, LINC01697, AC078777.1, ENSG00000271063, JAKMIP2, ENSG00000256098, NOX4P1, DLL4, TLR9, ZFAND1, AL158801.3, ENSG00000248903, SNX7, LOC100419668, LOC101928295, VPS37A, MAP3K5,
ENSG00000235218, RNA5SP222, RANBP3, SDCBP2, TSHR, ENSG00000230212, SEC61B, AC007292.3, RMND5B, UBL7-DT, LINC00174, ENSG00000227832, PDSS1, AL161938.1, GPN2, ENSG00000276418, CSNK1G3, FBXL15, EXOC3, TNFRSF25, AC023051.1, PEBP4, ZNF808, LINC01483, CENPL,
ENSG00000269519, ANKRD40CL, AZGP1P2, AL138899.1, ENSG00000228327, CATSPERT, AKR1C2, AOX2P, SPATA20, ENSG00000230306, ENSG00000213574, LINC01716, LINC02093, CCDC28A, EPB41L4A-DT, METTL16, MINCR, AC079336.1, ETV6, PMS2CL, NFYA, INTS6, AP006333.2, MAPK8IP3, ENSG00000273106,
ENSG00000198106, TSPEAR-AS1, NSDHL, CLDN14, RASIP1, CDKN1A, ZNF687-AS1, FAM86EP, NEMP2, RPL9P25, OCIAD1, ENSG00000273472, PLXNA1, MIR449C, RNF181, ZCCHC7, COG3, ENSG00000224858, OSBP, ENSG00000232174, HMGN1P10, NTMT1, AC108488.2, ENSG00000256262, AC021594.1,
MIR3651, ENSG00000274326, ZNF365, DDX19B, EMX2, CUL9, LRRC8A, MIR6835, TBPL2, LDC1P, AC016396.2, PGAM1, ZNF236-DT, VEPH1, TENM4, CACNG8, ENSG00000266202, FANCA, ENSG00000249673, CACNA1H, EPHA2, ENSG00000224312, ENSG00000258542, FZD8, TMEM18-DT,
AC092868.2, UBE2V1, BACH2, RNU6-899P, CATSPERQ, AIFM3, ZFHX2, PLD4, HYAL2, CCNL2, ENSG00000260340, RAD54L, ENSG00000270673, DACT3, ENSG00000244036, MIR4472-1, RYR3, CLIC3, MYO3A, C1GALT1C1, ENSG00000227775, URGCP, LINC01315, AL021707.8, ENSG00000267265,
DYNLRB1, LINC03015, CALCOCO1, ENSG00000279526, PLEKHM1, DUSP19, ENSG00000265179, ENSG00000250636, INHBE, RLF, ENSG00000279441, PLB1, RPRD1A, DICER1, ENSG00000283440, PPP1R14C, AC009102.2, SGK1, MIR4497, NKIRAS2, SAT2, AL049536.1, PRRT1B, LOC105372558, ZNF385D-AS2,
ELFN1, ENSG00000247324, MIR1253, TBX10, ENSG00000232698, LCT-AS1, IGHMBP2, AL136309.4, HAT1, ENSG00000235924, ENSG00000279212, ENSG00000237517, PEDS1, TESMIN, SMAD2, RNF212, NPDC1, ZNF501, AC100791.2, ENSG00000270780, SNHG17, ENSG00000278643, ROBO1, ENSG00000227907, ZSWIM4,
IGSF11, EIF6, KCTD17, PCNT, ZNF321P, MAX, ENSG00000229358, NRN1, ENSG00000226912, OTOGL, C6orf120, ENSG00000259109, F2RL1, PTPRG, SPPL2B, BACC1, ENSG00000213160, RPS15A, DIS3L-AS1, C2CD4D, DCTN1, LINC01581, ROBO4, GLB1L, TBX19,
ENSG00000236519, LOC105370947, RNA5SP474, STAMBPL1, PGBD2, SUGP2, FAT1, S100A2, C12orf75-AS1, ENSG00000279181, ENSG00000263063, UCA1, NDST3, ENSG00000271779, MIR4769, AP000721.2, CDH3-AS1, GAS1RR, RN7SL424P, LOC100420864, PNPLA3, PASK, SLC43A2, ENSG00000224490, TMEM101,
NBPF3, AK8, ENSG00000280138, KRTAP19-1, AL592430.2, FOXE1, ARID3A, STT3A-AS1, UBE2J2, ENSG00000262879, ENSG00000259023, ENSG00000281938, AL391422.2, ENSG00000254454, CAPG, MRPL24, C10orf88, APP, AL136307.1, LAMTOR2, SS18L1, ENSG00000258417
